# erythema multiforme

Organism: Xenopus laevis
Source: Alliance of Genome Resources disease annotations
Evidence codes: IEA electronic annotation

A skin disease that is a type of allergic reaction located in skin, which occurs in response to medications, infections, or illness.

Associated genes (6):
- cd40.S (CD40 molecule, TNF receptor superfamily member 5 S homeolog): marker via orthology, IEA based on CD40 (Hsa)
- vegfa.L (vascular endothelial growth factor A L homeolog): marker via orthology, IEA based on VEGFA (Hsa)
- vegfa.S (vascular endothelial growth factor A S homeolog): marker via orthology, IEA based on VEGFA (Hsa)
- cd40.L (CD40 molecule, TNF receptor superfamily member 5 L homeolog): marker via orthology, IEA based on CD40 (Hsa)
- cd40lg.S (CD40 ligand (TNF superfamily, member 5, hyper-IgM syndrome) S homeolog): marker via orthology, IEA based on CD40LG (Hsa)
- cd40lg.L (CD40 ligand (TNF superfamily, member 5, hyper-IgM syndrome) L homeolog): marker via orthology, IEA based on CD40LG (Hsa)

Further genes annotated to more specific terms (5):
tnf.L gstm1.S clu.L mhc1-uaa.L tnf.S

Identifier: DOID:0050185
Parent terms: is a allergic disease; is a vesiculobullous skin disease; is a Erythema
Child terms with annotated genes: Stevens-Johnson syndrome (5)
